microRNA set: KIAA1984-AS1
Species: Homo sapiens
Database: miEAA, NPInter mature

microRNAs (31):
hsa-miR-125a-3p, hsa-miR-125b-5p, hsa-miR-145-3p, hsa-miR-187-3p, hsa-miR-192-3p, hsa-miR-199a-5p, hsa-miR-199b-5p, hsa-miR-214-5p, hsa-miR-215-5p, hsa-miR-217-5p, hsa-miR-299-3p, hsa-miR-3129-5p, hsa-miR-330-3p, hsa-miR-331-3p, hsa-miR-339-5p, hsa-miR-346, hsa-miR-365a-3p, hsa-miR-365b-3p, hsa-miR-370-3p, hsa-miR-382-5p, hsa-miR-431-5p, hsa-miR-4319, hsa-miR-433-3p, hsa-miR-485-3p, hsa-miR-486-3p,
hsa-miR-491-3p, hsa-miR-5195-3p, hsa-miR-532-3p, hsa-miR-6835-3p, hsa-miR-6884-5p, hsa-miR-744-3p
